microRNA set: RP11-173P15.3
Species: Homo sapiens
Database: miEAA, NPInter mature

microRNAs (64):
hsa-miR-132-3p, hsa-miR-4676-3p, hsa-miR-455-3p, hsa-miR-205-5p, hsa-miR-3167, hsa-miR-520f-3p, hsa-miR-22-3p, hsa-miR-892c-3p, hsa-miR-452-3p, hsa-miR-214-5p, hsa-miR-34c-5p, hsa-miR-371a-3p, hsa-miR-144-3p, hsa-miR-494-3p, hsa-miR-488-3p, hsa-miR-186-3p, hsa-miR-143-3p, hsa-miR-6088, hsa-miR-665, hsa-miR-423-5p, hsa-miR-378c, hsa-miR-449a, hsa-miR-196b-3p, hsa-miR-7-2-3p, hsa-miR-4770,
hsa-miR-6884-5p, hsa-miR-652-3p, hsa-miR-590-3p, hsa-miR-485-3p, hsa-miR-4306, hsa-miR-3184-3p, hsa-miR-106b-3p, hsa-miR-208b-3p, hsa-miR-182-3p, hsa-miR-212-5p, hsa-miR-96-5p, hsa-miR-21-3p, hsa-miR-499a-3p, hsa-miR-199b-5p, hsa-miR-3129-5p, hsa-miR-106a-3p, hsa-miR-29b-2-5p, hsa-miR-1271-3p, hsa-miR-34a-3p, hsa-miR-384, hsa-miR-208a-3p, hsa-miR-20b-3p, hsa-miR-296-3p, hsa-miR-613, hsa-miR-330-3p,
hsa-miR-338-3p, hsa-miR-1224-3p, hsa-miR-31-5p, hsa-miR-219a-5p, hsa-miR-4644, hsa-miR-5590-3p, hsa-miR-299-3p, hsa-miR-876-5p, hsa-miR-373-3p, hsa-miR-129-5p, hsa-miR-199a-5p, hsa-miR-449b-3p, hsa-miR-377-3p, hsa-miR-185-3p
